Organism: Homo sapiens
Source: Rat Genome Database disease ontology annotations
Evidence codes: EXP inferred from experiment; IAGP association of genotype and phenotype; IDA direct assay; ISO sequence orthology

Genes annotated directly (15):
- AP5Z1 (adaptor related protein complex 5 subunit zeta 1): IAGP from ClinVar PMID:25741868
- EZH1 (enhancer of zeste 1 polycomb repressive complex 2 subunit): IAGP from ClinVar PMID:25741868
- FANCB (FA complementation group B): IAGP from ClinVar PMID:28492532
- G6PD (glucose-6-phosphate dehydrogenase): IDA PMID:25092943
- GAA (alpha glucosidase): IAGP from ClinVar PMID:25741868
- HMOX1 (heme oxygenase 1): ISO PMID:19646271
- IKBKB (inhibitor of nuclear factor kappa B kinase subunit beta): EXP from CTD PMID:28167773
- NCOR1 (nuclear receptor corepressor 1): EXP from CTD PMID:28167773
- NSD1 (nuclear receptor binding SET domain protein 1): IAGP from ClinVar
- PPRC1 (PPARG related coactivator 1): IAGP from ClinVar PMID:25741868
- RAF1 (Raf-1 proto-oncogene, serine/threonine kinase): IAGP from ClinVar PMID:24033266
- RNU6ATAC (RNA, U6atac small nuclear): IAGP from ClinVar PMID:25741868
- SPTB (spectrin beta, erythrocytic): IAGP from ClinVar PMID:25741868
- TBX19 (T-box transcription factor 19): IAGP from ClinVar
- UGT1A1 (UDP glucuronosyltransferase family 1 member A1): EXP from CTD PMID:28167773 | susceptibility, IAGP PMID:21592495

Further genes annotated to more specific terms (5):
NR1I2 SLCO1A2 ABCC3 RDX ABCC2

Disease: Neonatal Hyperbilirubinemia
Accumulation of BILIRUBIN, a breakdown product of HEME PROTEINS, in the BLOOD during the first weeks of life. This may lead to NEONATAL JAUNDICE. The excess bilirubin may exist in the unconjugated (indirect) or the conjugated (direct) form. The condition may be self-limiting (PHYSIOLOGICAL NEONATAL JAUNDICE) or pathological with toxic levels of bilirubin.
Identifier: DOID:9002532
Synonyms: During Infancies, Hyperbilirubinemia; Hyperbilirubinemia During Infancy; Neonatal Direct Hyperbilirubinemia; Neonatal Indirect Hyperbilirubinemia
Parent terms: is a bilirubin metabolic disorder; is a Infant, Newborn, Diseases
Child terms with annotated genes: neonatal jaundice (6); Hyperbilirubinemia, Transient Familial Neonatal (1)
